Compounds and their targets, DGIdb
Organism: Homo sapiens
Each line gives the genes, then the name.

NFE2L2 (DTC) -> CHLOROXYLENOL
NFE2L2 (DTC) -> OSM-S-55
NFE2L2 (DTC) -> CARFENTRAZONE-ETHYL
NFE2L2 (DTC) -> GNF-PF-4809
NFE2L2 (DTC) -> ROCAGLAMIDE
NFE2L2 (DTC) -> TCMDC-124447
NFE2L2 (DTC) -> 2,4-DIMETHYLPHENOL
NFE2L2 (DTC) -> NSC-93392
NFE2L2 (DTC) -> 7-BENZYLOXYCOUMARIN
NFE2L2 (DTC) -> SJ000121029
NFE2L2 (DTC) -> NOVIFLUMURON
NFE2L2 (DTC) -> ALPHA-PHELLANDRENE
NFE2L2 (DTC) -> S-METOLACHLOR
NFE2L2 (DTC) -> ISOPROPYL PALMITATE
NFE2L2 (DTC) -> PIRITREXIM ISETHIONATE
NFE2L2 (DTC) -> THIOCYCLAM HYDROGEN OXALATE
NFE2L2 (DTC) -> METHYL ALCOHOL
NFE2L2 (DTC) -> METHYL ABIETATE
NFE2L2 (DTC) -> HYDROCORTISONE HEMISUCCINATE
NFE2L2 (DTC) -> IOPANOIC ACID
NFE2L2 (DTC) -> AMINOCARB
NFE2L2 (DTC) -> FUMAGILLIN
NFE2L2 (DTC) -> 2,3,4-TRIHYDROXYBENZALDEHYDE
NFE2L2 (DTC) -> GNF-PF-4370
NFE2L2 (DTC) -> (1R)-TRANS-TETRAMETHRIN
NFE2L2 (DTC) -> PREDNISOLONE SODIUM SUCCINATE
NFE2L2 (DTC) -> ALLO-OCIMENE
NFE2L2 (DTC) -> METACRESOL
NFE2L2 (DTC) -> GO-Y022
NFE2L2 (DTC); ACHE (inhibitor; ChEMBL, GuideToPharmacology, TEND, TTD, TdgClinicalTrial) -> NEOSTIGMINE
NFE2L2 (DTC); AHR (DTC) -> RIMSULFURON
NFE2L2 (DTC); AHR (DTC) -> DESMEDIPHAM
NFE2L2 (DTC); AHR (DTC) -> SALICYLANILIDE
NFE2L2 (DTC); AHR (DTC) -> METHABENZTHIAZURON
NFE2L2 (DTC); AHR (DTC) -> PYRAFLUFEN-ETHYL
NFE2L2 (DTC); AHR (DTC) -> CHRYSENE
NFE2L2 (DTC); AHR (DTC); AR (DTC) -> DICHLON
NFE2L2 (DTC); AHR (DTC); AR (DTC) -> CYPRODINIL
NFE2L2 (DTC); ALDH1A1 (DTC) -> 3-(DIMETHYLAMINO)PHENOL
NFE2L2 (DTC); ALDH1A1 (DTC) -> TETRANITROMETHANE
